Disease: immunodeficiency 56
Species: Xenopus laevis
Database: Alliance of Genome Resources disease annotations
Description: A combined T cell and B cell immunodeficiency characterized by B- and T-cell defects including defective class-switched B cells, low IgG, defective antibody response, and defective T-cell responses to certain antigens, and variable dysfunction of NK cells that has material basis in homozygous or compound heterozygous mutation in the IL21R gene on chromosome 16p12.1.
Identifier: DOID:0111982
Synonyms: combined immunodeficiency due to IL21R deficiency; cryptosporidiosis-chronic cholangitis-liver disease syndrome; IL21R immunodeficiency; IL21R-RELATED CONDITION; IMD56; immunodeficiency type 56
Parent terms: is a autosomal recessive disease; is a combined T cell and B cell immunodeficiency
Evidence codes: IEA electronic annotation

Associated genes (2):
- il21r.S (interleukin 21 receptor S homeolog): implicated via orthology, IEA based on IL21R (Hsa)
- il21r.L (interleukin 21 receptor L homeolog): implicated via orthology, IEA based on IL21R (Hsa)
